Set: PMC9314667-Table 1.xlsx-Regulons-ELF1 ELF1
Species: Homo sapiens
Database: Enrichr library Rummagene transcription factors
Study: PMC9314667
Set type: gene sets mined from supplementary tables of open-access papers
Resource: https://rummagene.com/

Genes (544):
A2M, ABHD13, ABHD2, ABL2, ACBD5, ACOT13, ACOT7, ACP5, ACSL1, ACSL3, ACTR3, ADAM15, ADAM23, ADCY1, AIFM2, ALAS1, ALDH1A1, ALG14, ALG3, ALKBH5, AMD1, AMOTL1, ANKRD10, ANKRD26, ANKRD28,
ANXA4, AP1G2, AP1S2, APC, APEH, APOM, ARAP3, ARF4, ARFGAP3, ARHGAP15, ARHGAP5, ARID4A, ARID5B, ARL5A, ARL6IP5, ARMH3, ARPC1B, ARPC2, ASB4, ASB7, ATG5, ATM, ATP5PO, ATP6AP2, ATP6V1D,
ATP6V1E2, ATP6V1H, ATXN7, AZIN1, B2M, BACH1, BAMBI, BAZ1B, BAZ2B, BCAS3, BCHE, BCL10, BCL2A1, BCL9, BOLA1, BORCS7, BTBD3, CA8, CALM3, CCDC50, CCDC88B, CCL20, CCNB1IP1, CD109, CD164,
CD276, CD36, CD63, CDC40, CDK11A, CDK11B, CDKL3, CFAP298, CGGBP1, CGREF1, CHD2, CHL1, CHST11, CHURC1-FNTB, CIART, CILK1, CITED1, CLCN3, CLIC1, CLIP1, CLOCK, CMAS, CNST, COL11A1, COL14A1,
COMMD3, COMT, CREBL2, CREM, CTBP2, CTDSPL, CUL2, CXXC5, CYB5B, CYBC1, CYBRD1, DAAM1, DAAM2, DBF4, DCAF11, DCBLD2, DCLRE1C, DCPS, DDIT3, DDX19B, DERL2, DNAI3, DNAJB14, DNAJB9, DNAJC10,
DNAJC28, DNAL4, DPP8, DRAM2, DSTN, DUSP10, DVL2, DYNC1I2, DYNLL1, ECE2, EGLN1, EGLN2, EGR3, EIF2B5, EIF3E, EIF4A2, EIF5A2, ELF1, ENOX2, ENTHD1, ENTPD4, EOMES, EPC1, EPS8, ERBIN,
ESCO1, ESRP1, ETV1, ETV4, EXOC5, EXTL2, F12, FAM177A1, FBXO3, FCMR, FCRLA, FKBP14, FLAD1, FLOT1, FNBP4, FNDC3A, FNTB, FRMD4A, FUNDC1, FXYD5, FYN, G3BP2, GAD1, GALK2, GALNT7,
GAS2L3, GAS7, GDF15, GHDC, GIPC3, GNAI1, GORASP2, GPM6B, GPR137B, GPR180, GSTM4, GTF2B, GTF3C3, H1-1, H6PD, HBP1, HDHD2, HEATR5A, HECTD1, HERPUD1, HEY1, HIGD1A, HLTF, HM13, HMG20A,
HMG20B, HMGB1, HPF1, HPS1, HPS5, HTR2B, HYAL2, ICAM1, IDH1, IDH3A, IFRD1, IFT27, IFT52, IFTAP, IGF2BP2, IL17RA, INO80C, INTS6, IP6K2, IRF2, ISYNA1, ITGA7, ITGB1, ITGB7, ITPR2,
ITPRIPL2, IVNS1ABP, JKAMP, JOSD1, KAT2B, KHDRBS3, KIF3A, KIF3C, KIF6, KIFC3, KIN, KRABD5, KRCC1, LAP3, LAPTM4A, LGALS3, LGALS8, LITAF, LPP, LPXN, LRGUK, LRRC28, LRRC8D, LSAMP, LSG1,
LXN, LYPD1, LYPLAL1, LYRM1, LYRM2, LYST, MACROD1, MAD2L1BP, MANBAL, MCOLN3, MED15, MED4, METTL2A, METTL2B, MEX3C, MFF, MFGE8, MGST3, MITF, MMS19, MNDA, MOSPD3, MRPL1, MRPL44, MRPS28,
MTERF1, MTHFS, MTIF3, MTRES1, MTRF1, MTX2, MXI1, N4BP2L2, NCOA2, NCSTN, NDE1, NDEL1, NDUFV2, NEU1, NFE2L2, NLGN1, NME6, NMNAT1, NNT, NOX4, NPC2, NRP2, NSUN3, NUFIP1, NUFIP2,
ODR4, OPA1, OTUD7B, OXNAD1, P4HA2, PAFAH1B1, PAFAH1B3, PARN, PATL1, PAX3, PBRM1, PCDH7, PCMT1, PCMTD1, PDXK, PEX19, PFKFB4, PFN1, PHACTR2, PHETA2, PHF3, PHLDA1, PHLDA2, PHLDA3, PHTF2,
PIGF, PIGT, PIP4K2A, PIP4P2, PKN2, PLA2G4A, PLD3, PLLP, PLN, PLPP5, PMEPA1, PNPLA8, POMP, PPCS, PPFIBP1, PPIC, PPIL4, PPP1R14C, PPP1R15A, PPP2R3C, PPP4R2, PPP5C, PRKACB, PRNP, PROS1,
PSAP, PSMC2, PSME3IP1, PSMG2, PTGFRN, PTMS, PTP4A1, PTPRA, PXK, PYHIN1, QDPR, RAB10, RAB28, RAB29, RAB32, RAB4B, RAB5A, RAB7A, RAB8B, RASEF, RBCK1, REEP6, RELL2, RERE, REV3L,
RFC4, RNASEH2B, RNF13, RNF14, RNF168, RNF19A, RNF6, RNMT, ROPN1, ROPN1B, RPL26, RPL26L1, RPL36A, RPL36AL, RPL4, RPL5, RPP25, RTKN, S100A11, SACK1H, SACM1L, SAT1, SCAMP2, SCOC, SDCBP,
SEC22C, SEC31A, SEC63, SELENOW, SERINC1, SETD4, SETD7, SFMBT1, SGK1, SHC4, SHISA4, SHKBP1, SIRAL1, SKAP2, SLC17A5, SLC23A2, SLC25A13, SLC33A1, SLC39A10, SLC39A8, SLC41A3, SLC75A1, SLC7A11, SLCO5A1, SLTM,
SMARCA2, SMARCAD1, SMNDC1, SNAPC2, SNRNP27, SNX1, SNX14, SNX17, SOCS4, SOS2, SOX2, SPACDR, SPART, SPG21, SPICE1, SPP1, SQSTM1, SRP54, SRPRA, ST3GAL2, ST3GAL6, ST8SIA1, STAG3, STAMBP, STAT6,
STIM2, STK16, STX3, STXBP2, STYXL1, SV2A, SYNM, TAF1B, TBCB, TBP, TCTN3, TDRD3, TFG, TGDS, TGFBR3, TGIF1, THBS2, TIGAR, TINF2, TLNRD1, TM9SF2, TMED3, TMEM101, TMEM128, TMEM181,
TMEM192, TMEM204, TMEM41A, TMEM60, TMEM70, TMEM97, TMF1, TMTC1, TNS3, TOR1AIP1, TPP2, TPT1, TPT1P8, TRA2B, TRAF3IP2, TRAPPC1, TRAPPC6A, TRIM33, TRIM38, TRIP11, TRIP4, TSC22D1, TSC22D3, TSNAX, TSPAN14,
TSPAN4, TTC14, TTLL7, TXNDC9, TXNIP, TYMP, U2AF1, UBA3, UBAC2, UBE2J1, UBL3, UBR4, UBTD1, UGDH, UPP1, UROS, USO1, USP6NL, VAMP2, VMA12, VPS52, WASL, WBP2, WBP2NL, WDFY1,
WSB1, XPNPEP1, YIPF4, YWHAG, ZC3H11A, ZC3H11B, ZC3H13, ZCCHC14, ZCWPW1, ZDHHC9, ZFAND6, ZFHX3, ZFP91, ZNF274, ZNF292, ZNF608, ZNF644, ZNF697, ZSCAN21
